# specification of axis polarity

Organism: Gallus gallus
Source: Gene Ontology annotations
Aspect: biological process
Evidence codes: IEA electronic annotation

The pattern specification process in which the polarity of a body or organ axis is established and maintained.

Genes annotated directly (1):
- BCOR (BCL6 corepressor): involved in, IEA

Further genes annotated to more specific terms (3):
HAND2 BMP4 SHH

Identifier: GO:0065001
Parent terms: is a pattern specification process; part of axis specification
Child terms with annotated genes: polarity specification of anterior/posterior axis (2); polarity specification of dorsal/ventral axis (2)
